Gene set: nitrogen
Species: Homo sapiens
Database: Harmonizome dataset GeneRIF Biological Term Annotations
Set type: biological term
Association: gene-biological term associations from literature-supported statements describing functions of genes
Measurement: association by literature curation

Genes (32):
- ABCB1 (ATP binding cassette subfamily B member 1)
- ANG (angiogenin)
- CALCA (calcitonin related polypeptide alpha)
- CAV1 (caveolin 1)
- CCL2 (C-C motif chemokine ligand 2)
- CD55 (CD55 molecule (Cromer blood group))
- CST3 (cystatin C)
- CYP2C9 (cytochrome P450 family 2 subfamily C member 9)
- DMTN (dematin actin binding protein)
- FIBCD1 (fibrinogen C domain containing 1)
- GLRX3 (glutaredoxin 3)
- GSTM1 (glutathione S-transferase mu 1)
- IGF1 (insulin like growth factor 1)
- KEAP1 (kelch like ECH associated protein 1)
- KLF15 (KLF transcription factor 15)
- MAOB (monoamine oxidase B)
- MAP3K5 (mitogen-activated protein kinase kinase kinase 5)
- MICB (MHC class I polypeptide-related sequence B)
- MMP1 (matrix metallopeptidase 1)
- MT-CO1 (mitochondrially encoded cytochrome c oxidase I)
- NFE2L2 (NFE2 like bZIP transcription factor 2)
- NPRL2 (NPR2 like, GATOR1 complex subunit)
- PARP1 (poly(ADP-ribose) polymerase 1)
- PRMT1 (protein arginine methyltransferase 1)
- SLC6A15 (solute carrier family 6 member 15)
- SOD1 (superoxide dismutase 1)
- TLR3 (toll like receptor 3)
- TLR7 (toll like receptor 7)
- TLR8 (toll like receptor 8)
- TNF (tumor necrosis factor)
- TP53 (tumor protein p53)
- TSC2 (TSC complex subunit 2)
